# ATPase-coupled monocarboxylic acid transmembrane transporter activity

Organism: Saccharomyces cerevisiae S288C
Source: Gene Ontology annotations
Aspect: molecular function
Evidence codes: IMP mutant phenotype

Enables the transfer of a solute or solutes from one side of a membrane to the other according to the reaction: ATP + H2O + monocarboxylic acid(out/in) = ADP + phosphate + monocarboxylic acid(in/out).

Genes annotated directly (1):
- YBT1 (bile acid-transporting ATPase YBT1): enables, IMP PMID:9182565

Identifier: GO:0033285
Synonyms: ATP-dependent monocarboxylic acid transmembrane transporter activity; monocarboxylic acid-transporting ATPase activity
Parent terms: is a monocarboxylic acid transmembrane transporter activity; is a ATPase-coupled carboxylic acid transmembrane transporter activity
